Organism: Mus musculus
Source: Enrichr library MGI Mammalian Phenotype Level 4 2024
Set type: genes associated with a phenotype
Resource: http://www.informatics.jax.org/

Genes (39):
- Adcy3 (adenylate cyclase 3)
- Atp1a2 (ATPase, Na+/K+ transporting, alpha 2 polypeptide)
- B3gnt2 (UDP-GlcNAc:betaGal beta-1,3-N-acetylglucosaminyltransferase 2)
- Bdnf (brain derived neurotrophic factor)
- Cacna1c (calcium channel, voltage-dependent, L type, alpha 1C subunit)
- Ccdc141 (coiled-coil domain containing 141)
- Cd47 (CD47 antigen (Rh-related antigen, integrin-associated signal transducer))
- Crhr2 (corticotropin releasing hormone receptor 2)
- Crtc1 (CREB regulated transcription coactivator 1)
- Csmd1 (CUB and Sushi multiple domains 1)
- Dgcr8 (DGCR8, microprocessor complex subunit)
- Disc1 (disrupted in schizophrenia 1)
- Drd1 (dopamine receptor D1)
- Gabrd (gamma-aminobutyric acid (GABA) A receptor, subunit delta)
- Glo1 (glyoxalase 1)
- Gpr26 (G protein-coupled receptor 26)
- Gsk3b (glycogen synthase kinase 3 beta)
- Htr1a (5-hydroxytryptamine (serotonin) receptor 1A)
- Il6 (interleukin 6)
- Kmo (kynurenine 3-monooxygenase)
- Maged1 (MAGE family member D1)
- Nr4a2 (nuclear receptor subfamily 4, group A, member 2)
- Pawr (pro-apoptotic WT1 regulator)
- Pdlim5 (PDZ and LIM domain 5)
- Per3 (period circadian clock 3)
- Ptprt (protein tyrosine phosphatase receptor type T)
- Rln3 (relaxin 3)
- Serpina6 (serine (or cysteine) peptidase inhibitor, clade A, member 6)
- Sigmar1 (sigma non-opioid intracellular receptor 1)
- Sirpa (signal-regulatory protein alpha)
- Slc17a5 (solute carrier family 17 (anion/sugar transporter), member 5)
- Slc17a7 (solute carrier family 17 (sodium-dependent inorganic phosphate cotransporter), member 7)
- Slc6a2 (solute carrier family 6 (neurotransmitter transporter, noradrenalin), member 2)
- Slc6a4 (solute carrier family 6 (neurotransmitter transporter, serotonin), member 4)
- St3gal4 (ST3 beta-galactoside alpha-2,3-sialyltransferase 4)
- Tnnc1 (troponin C, cardiac/slow skeletal)
- Trhr (thyrotropin releasing hormone receptor)
- Vrk2 (vaccinia related kinase 2)
- Zfyve27 (zinc finger, FYVE domain containing 27)

Gene list: Behavioral Despair MP:0002573
